# congenital myasthenic syndrome 11

Organism: Rattus norvegicus
Source: Rat Genome Database disease ontology annotations
Evidence codes: ISO sequence orthology; ISS sequence or structural similarity

A congenital myasthenic syndrome characterized by autosomal recessive inheritance of low amplitude of the miniature endplate potential and current resulting from deficiency of Acetylcholine Receptor (AChR) at the endplate that has material basis in homozygous or compound heterozygous mutation in the RAPSN gene on chromosome 11p11.

Genes annotated directly (1):
- Rapsn (receptor-associated protein of the synapse): ISO from OMIM; ISO from ClinVar PMID:11791205; ISS from MouseDO

Identifier: DOID:0110675
Synonyms: CMS11; CMS1E; CMS IE; congenital myasthenic syndrome 11 associated with acetylcholine receptor deficiency; congenital myasthenic syndrome 1E; congenital myasthenic syndrome IE
Parent terms: is a autosomal recessive disease; is a congenital myasthenic syndrome; is a Congenital Myasthenic Syndrome, with Facial Dysmorphism, associated with Acetylcholine Receptor Deficiency
